Organism: Homo sapiens
Source: Probes & Drugs

Targets (35):
- ABCB11 (ATP binding cassette subfamily B member 11): cellular pActivity 5.7
- ABCB1A: biochemical pActivity 4.7
- ADORA3 (adenosine A3 receptor): biochemical pActivity 5.28
- ADRA2B (adrenoceptor alpha 2B): cellular pActivity 4.75
- ADRB2 (adrenoceptor beta 2): biochemical pActivity 4.76
- ALOX15 (arachidonate 15-lipoxygenase): biochemical pActivity 6.26
- AR (androgen receptor): antagonist; biochemical pActivity 9.19; cellular pActivity 8.11
- BLM (BLM RecQ like helicase): biochemical pActivity 4.4
- CYP2C8 (cytochrome P450 family 2 subfamily C member 8): biochemical pActivity 5.82
- CYP2C9 (cytochrome P450 family 2 subfamily C member 9): biochemical pActivity 5.31
- CYP3A4 (cytochrome P450 family 3 subfamily A member 4): biochemical pActivity 5.18
- ESR1 (estrogen receptor 1): biochemical pActivity 5.3; cellular pActivity 5.17
- ESR2 (estrogen receptor 2): biochemical pActivity 5.54; cellular pActivity 6.09
- FTL (ferritin light chain): biochemical pActivity 5.0
- FYN (FYN proto-oncogene, Src family tyrosine kinase): cellular pActivity 4.67
- GMNN (geminin DNA replication inhibitor): biochemical pActivity 4.9
- HTT (huntingtin): biochemical pActivity 4.45
- KCNH2 (potassium voltage-gated channel subfamily H member 2): biochemical pActivity 4.6
- LMNA (lamin A/C): biochemical pActivity 4.75
- MAPK1 (mitogen-activated protein kinase 1): biochemical pActivity 4.4
- MAPK14 (mitogen-activated protein kinase 14): biochemical pActivity 4.08
- MTOR (mechanistic target of rapamycin kinase): cellular pActivity 4.78
- NFO: biochemical pActivity 4.9
- NPSR1 (neuropeptide S receptor 1): biochemical pActivity 4.9
- NR1I2 (nuclear receptor subfamily 1 group I member 2): agonist; biochemical pActivity 5.0
- NR3C1 (nuclear receptor subfamily 3 group C member 1): antagonist; biochemical pActivity 9.4; cellular pActivity 8.5; drug target
- NR3C2 (nuclear receptor subfamily 3 group C member 2): biochemical pActivity 6.06; cellular pActivity 6.15
- OPRK1 (opioid receptor kappa 1): biochemical pActivity 5.19; cellular pActivity 4.89
- OPRM1 (opioid receptor mu 1): biochemical pActivity 5.1; cellular pActivity 5.8
- PDE4D (phosphodiesterase 4D): biochemical pActivity 4.8
- PGR (progesterone receptor): mixed, antagonist; biochemical pActivity 8.96; cellular pActivity 9.72
- PMP22 (peripheral myelin protein 22): biochemical pActivity 4.52
- RORC (RAR related orphan receptor C): biochemical pActivity 5.05
- SIGMAR1 (sigma receptor chaperone 1): cellular pActivity 4.77
- UL48: biochemical pActivity 9.15

Compound: MIFEPRISTONE
